Organism: Homo sapiens
Source: Probes & Drugs

Targets (6):
- SCN10A (sodium voltage-gated channel alpha subunit 10): biochemical pActivity 5.41; cellular pActivity 5.42
- SCN1A (sodium voltage-gated channel alpha subunit 1): biochemical pActivity 5.2; cellular pActivity 5.2
- SCN2A (sodium voltage-gated channel alpha subunit 2): biochemical pActivity 9.7; cellular pActivity 9.7
- SCN3A (sodium voltage-gated channel alpha subunit 3): biochemical pActivity 5.03; cellular pActivity 5.03
- SCN8A (sodium voltage-gated channel alpha subunit 8): biochemical pActivity 9.1; cellular pActivity 9.1
- SCN9A (sodium voltage-gated channel alpha subunit 9): biochemical pActivity 8.52; cellular pActivity 8.52

Compound: GX-674
